GO term: hormone biosynthetic process
Species: Sus scrofa
Database: Gene Ontology annotations
Description: The chemical reactions and pathways resulting in the formation of any hormone, naturally occurring substances secreted by specialized cells that affects the metabolism or behavior of other cells possessing functional receptors for the hormone.
Identifier: GO:0042446
Synonyms: hormone anabolism; hormone biosynthesis; hormone formation; hormone synthesis
Parent terms: is a biosynthetic process; is a hormone metabolic process
Child terms with annotated genes: C21-steroid hormone biosynthetic process (4); androgen biosynthetic process (5); estrogen biosynthetic process (9); mineralocorticoid biosynthetic process (2); melatonin biosynthetic process (1)
Aspect: biological process
Evidence codes: IBA biological aspect of ancestor; IEA electronic annotation; ISS sequence or structural similarity

Genes annotated directly (4):
- CHST8 (carbohydrate sulfotransferase 8): involved in, IEA
- CYP17A1 (cytochrome P450 family 17 subfamily A member 1): involved in, ISS; IBA; IEA
- FDX1 (ferredoxin 1): involved in, ISS; IEA
- STAR (steroidogenic acute regulatory protein): involved in, IEA

Further genes annotated to more specific terms (17):
- CYP11B1
- HSD17B1 (hydroxysteroid 17-beta dehydrogenase 1)
- HSD17B2 (hydroxysteroid 17-beta dehydrogenase 2)
- CYP11A1 (cytochrome P450 family 11 subfamily A member 1)
- CACNA1H (calcium voltage-gated channel subunit alpha1 H)
- CYP19A2 (cytochrome P450 19A2)
- CYP19A1 (cytochrome P450 family 19 subfamily A member 1)
- HSD17B6 (hydroxysteroid 17-beta dehydrogenase 6)
- TSPO (translocator protein)
- MED1 (mediator complex subunit 1)
- HSD17B3 (hydroxysteroid 17-beta dehydrogenase 3)
- HSD17B8 (hydroxysteroid 17-beta dehydrogenase 8)
- LOC403333 (cytochrome P450 family 19 subfamily A member 1)
- HSD17B7 (hydroxysteroid 17-beta dehydrogenase 7)
- LOC110258194 (acetylserotonin O-methyltransferase)
- SRD5A1 (steroid 5 alpha-reductase 1)
- RDH8 (retinol dehydrogenase 8)
